Organism: Saccharomyces cerevisiae S288C
Source: Gene Ontology annotations
Aspect: biological process
Evidence codes: IMP mutant phenotype

Genes annotated directly (1):
- CBK1 (serine/threonine protein kinase CBK1): involved in, IMP PMID:30455324

Further genes annotated to more specific terms (1):
PIK1

GO term: regulation of protein secretion
Any process that modulates the frequency, rate or extent of the controlled release of a protein from a cell.
Identifier: GO:0050708
Parent terms: is a regulation of protein transport; is a regulation of secretion by cell
Regulates: regulates protein secretion
Child terms with annotated genes: positive regulation of protein secretion (1)
